Disease: Alzheimer's Disease, Focal Onset
Species: Homo sapiens
Database: DisGeNET, all sources
UMLS: C0750900
Class: Mental or Behavioral Dysfunction

Score 0.3 or more (99):
- A2M (alpha-2-macroglobulin)
- ACHE (acetylcholinesterase (Yt blood group))
- ADAM10 (ADAM metallopeptidase domain 10)
- AMFR (autocrine motility factor receptor)
- BIN1 (bridging integrator 1)
- APOC1 (apolipoprotein C1)
- APOE (apolipoprotein E)
- APP (amyloid beta precursor protein)
- ATP5F1A (ATP synthase F1 subunit alpha)
- BAX (BCL2 associated X, apoptosis regulator)
- BCHE (butyrylcholinesterase)
- BCL2 (BCL2 apoptosis regulator)
- BDNF (brain derived neurotrophic factor)
- CALM1 (calmodulin 1)
- CASP3 (caspase 3)
- CD33 (CD33 molecule)
- CHRNA7 (cholinergic receptor nicotinic alpha 7 subunit)
- CHRNB2 (cholinergic receptor nicotinic beta 2 subunit)
- CLU (clusterin)
- TPP1 (tripeptidyl peptidase 1)
- CR1 (complement C3b/C4b receptor 1 (Knops blood group))
- CRH (corticotropin releasing hormone)
- CST3 (cystatin C)
- CYP2D6 (cytochrome P450 family 2 subfamily D member 6 (gene/pseudogene))
- ACE (angiotensin I converting enzyme)
- DHCR24 (24-dehydrocholesterol reductase)
- DPYSL2 (dihydropyrimidinase like 2)
- EIF2S1 (eukaryotic translation initiation factor 2 subunit alpha)
- ENO1 (enolase 1)
- EPHA1 (EPH receptor A1)
- ESR1 (estrogen receptor 1)
- F2 (coagulation factor II, thrombin)
- GSK3B (glycogen synthase kinase 3 beta)
- HFE (homeostatic iron regulator)
- HLA-DRB5 (major histocompatibility complex, class II, DR beta 5)
- HMOX1 (heme oxygenase 1)
- IDE (insulin degrading enzyme)
- IGF1 (insulin like growth factor 1)
- IGF1R (insulin like growth factor 1 receptor)
- IGF2 (insulin like growth factor 2)
- IGF2R (insulin like growth factor 2 receptor)
- IL1B (interleukin 1 beta)
- INS (insulin)
- INPP5D (inositol polyphosphate-5-phosphatase D)
- INSR (insulin receptor)
- LEP (leptin)
- MAOB (monoamine oxidase B)
- MAPT (microtubule associated protein tau)
- MPO (myeloperoxidase)
- MTHFR (methylenetetrahydrofolate reductase)
- NOS3 (nitric oxide synthase 3)
- NPY (neuropeptide Y)
- PLAU (plasminogen activator, urokinase)
- PLCG2 (phospholipase C gamma 2)
- PPARG (peroxisome proliferator activated receptor gamma)
- PRNP (prion protein (Kanno blood group))
- RELN (reelin)
- PSEN1 (presenilin 1)
- PSEN2 (presenilin 2)
- PYY (peptide YY)
- NECTIN2 (nectin cell adhesion molecule 2)
- SLC2A4 (solute carrier family 2 member 4)
- SOD2 (superoxide dismutase 2)
- TF (transferrin)
- TFAM (transcription factor A, mitochondrial)
- TNF (tumor necrosis factor)
- TPI1 (triosephosphate isomerase 1)
- VEGFA (vascular endothelial growth factor A)
- VSNL1 (visinin like 1)
- SLC30A4 (solute carrier family 30 member 4)
- PICALM (phosphatidylinositol binding clathrin assembly protein)
- ADAMTS1 (ADAM metallopeptidase with thrombospondin type 1 motif 1)
- ABCA7 (ATP binding cassette subfamily A member 7)
- TOMM40 (translocase of outer mitochondrial membrane 40)
- PGRMC1 (progesterone receptor membrane component 1)
- CYP46A1 (cytochrome P450 family 46 subfamily A member 1)
- ARC (activity regulated cytoskeleton associated protein)
- NCSTN (nicastrin)
- CD2AP (CD2 associated protein)
- BACE1 (beta-secretase 1)
- GAPDHS (glyceraldehyde-3-phosphate dehydrogenase, spermatogenic)
- PCDH11X (protocadherin 11 X-linked)
- ABI3 (ABI family member 3)
- MS4A4A (membrane spanning 4-domains A4A)
- WWOX (WW domain containing oxidoreductase)
- TREM2 (triggering receptor expressed on myeloid cells 2)
- SLC30A6 (solute carrier family 30 member 6)
- CASS4 (Cas scaffold protein family member 4)
- IQCK (IQ motif containing K)
- MIR100 (microRNA 100)
- MIR146A (microRNA 146a)
- MIR296 (microRNA 296)
- MIR375 (microRNA 375)
- MIR505 (microRNA 505)
- MIR766 (microRNA 766)
- MIR708 (microRNA 708)
- SNAR-I (small NF90 (ILF3) associated RNA I)
- MIR3622B (microRNA 3622b)
- MIR4467 (microRNA 4467)
